Curated Gene Ontology annotations of one organism
Evidence codes: ISS sequence or structural similarity

mitochondrial inner membrane (cellular component, GO:0005743)
- MT-CYB (Cytochrome b): located in, ISS

Organism: Dryomys nitedula
